# Melanoma familial

Organism: Homo sapiens
Source: Enrichr library Rare Diseases GeneRIF Gene Lists
Set type: genes associated with a disease
Resource: https://www.ncbi.nlm.nih.gov/gene/about-generif

Genes (115):
MITF, SNAI1, DDIT3, EGFR, YES1, CSK, BRCA2, PTK2, NLRP1, MAGED1, SPANXC, NFKB1, MC1R, ERBB4, BRAF, FASLG, CDH1, BAP1, MAGEA9, SOX10, STAT3, BRCA1, DNAJB6, BIRC5, MAGEA1,
BCL2L1, CDKN2A, MLPH, TP53, TWIST1, MAGED4B, MAPK8, RIGI, TSPY1, AIM2, RASSF1, IFNB1, ADAM9, MMP8, PRKCA, TBX2, SSX4, ITGB1, IL24, ITGB3, TLR3, CAV1, CDKN2B, TP63, GNAQ,
NRAS, FAS, CTAG1B, CCN3, SKP2, MAGEA2, TP73, LUM, KRAS, SNAI2, ARL11, NME1, TYR, OCA2, FOXO3, CEACAM1, SDCBP, ING4, SERPINB5, RHOC, SRC, CDKN1A, MAGEA4, THBS1, CD274,
CDK4, TFE3, RAC1, AKT1, E2F1, MAGEC2, EPHB6, ID1, SPARC, XRCC1, IFIH1, MAGEA11, NF2, MAPK3, WNT5A, ZEB1, NLRP3, MIA3, GSTT1, POT1, BCL2L11, MMP1, TERT, PALB2, IL27,
MTOR, MTAP, MAGED4, XAGE1B, HRAS, KIT, MIA, CDC42, CD44, BCL2, MCL1, MAGEA3, BIRC7, OSM, MMP9
